# RDH11

Organism: Homo sapiens
Source: miEAA, NPInter mature

microRNAs (53):
- hsa-miR-298
- hsa-miR-1243
- hsa-miR-802
- hsa-miR-548a-5p
- hsa-miR-642a-5p
- hsa-miR-337-3p
- hsa-miR-548w
- hsa-miR-1236-3p
- hsa-miR-194-5p
- hsa-miR-2052
- hsa-miR-4310
- hsa-miR-302f
- hsa-miR-548c-3p
- hsa-miR-193b-3p
- hsa-miR-193a-3p
- hsa-miR-432-3p
- hsa-miR-888-3p
- hsa-miR-211-5p
- hsa-miR-1303
- hsa-miR-449a
- hsa-miR-34a-3p
- hsa-miR-548i
- hsa-miR-204-5p
- hsa-miR-660-5p
- hsa-miR-548j-5p
- hsa-miR-7-2-3p
- hsa-miR-361-3p
- hsa-miR-144-3p
- hsa-miR-107
- hsa-miR-103a-2-5p
- hsa-miR-628-3p
- hsa-miR-548b-3p
- hsa-miR-574-3p
- hsa-miR-92a-2-5p
- hsa-miR-517-5p
- hsa-miR-1182
- hsa-miR-548h-5p
- hsa-miR-1251-5p
- hsa-miR-183-3p
- hsa-miR-579-3p
- hsa-miR-96-3p
- hsa-miR-34c-3p
- hsa-miR-548u
- hsa-miR-548l
- hsa-miR-3170
- hsa-miR-548d-3p
- hsa-miR-4287
- hsa-miR-449b-3p
- hsa-miR-559
- hsa-miR-1271-5p
- hsa-miR-3126-3p
- hsa-miR-623
- hsa-miR-616-3p
